Disease: Osteosclerotic metaphyseal dysplasia
Species: Homo sapiens
Database: Orphanet rare diseases and associated genes
Description: A rare primary bone dysplasia characterized by osteosclerosis localized predominantly to the metaphyses and epiphyseal margins of the appendicular bones and metaphyseal equivalents of the axial bones, as well as the vertebral endplates, costal ends, and margins of the flat bones. The skull is usually unaffected. The condition is associated with developmental delay and hypotonia. Seizures and spastic paraplegia have also been reported. Serum alkaline phosphatase and urinary pyridinoline and deoxypyridinoline levels may be elevated.
Identifier: ORPHA:500548
Parent terms: is a Osteopetrosis and related disorders

Associated genes (1):
- LRRK1 (leucine rich repeat kinase 1): disease-causing germline mutation(s), PMID:27829680
